# swine

Organism: Homo sapiens
Source: Harmonizome dataset Phosphosite Textmining Biological Term Annotations
Set type: biological term
Association: protein-biological term associations by occurrence of biological term in abstracts of publications describing phosphosite on protein
Measurement: association by text-mining

Genes (133):
- ABL1 (ABL proto-oncogene 1, non-receptor tyrosine kinase)
- ACACA (acetyl-CoA carboxylase alpha)
- ACE (angiotensin I converting enzyme)
- AKT1 (AKT serine/threonine kinase 1)
- AMELY (amelogenin Y-linked)
- AP2M1 (adaptor related protein complex 2 subunit mu 1)
- AQP2 (aquaporin 2)
- AQP4 (aquaporin 4)
- ARHGEF2 (Rho/Rac guanine nucleotide exchange factor 2)
- ATP1A1 (ATPase Na+/K+ transporting subunit alpha 1)
- ATP4A (ATPase H+/K+ transporting subunit alpha)
- AURKB (aurora kinase B)
- AVPR2 (arginine vasopressin receptor 2)
- BAX (BCL2 associated X, apoptosis regulator)
- BCAR1 (BCAR1 scaffold protein, Cas family member)
- CACNA1C (calcium voltage-gated channel subunit alpha1 C)
- CALD1 (caldesmon 1)
- CAMK2A (calcium/calmodulin dependent protein kinase II alpha)
- CAMK4 (calcium/calmodulin dependent protein kinase IV)
- CAMKK1 (calcium/calmodulin dependent protein kinase kinase 1)
- CASP9 (caspase 9)
- CAV1 (caveolin 1)
- CDC25C (cell division cycle 25C)
- CDC37 (cell division cycle 37, HSP90 cochaperone)
- CENPA (centromere protein A)
- CFL1 (cofilin 1)
- CLDN7 (claudin 7)
- CNN1 (calponin 1)
- CRYAB (crystallin alpha B)
- DAPK3 (death associated protein kinase 3)
- DAPP1 (dual adaptor of phosphotyrosine and 3-phosphoinositides 1)
- DDI2 (DDI proteasomal shuttling factor 2)
- DGKA (diacylglycerol kinase alpha)
- DGKK (diacylglycerol kinase kappa)
- DPYSL2 (dihydropyrimidinase like 2)
- DSTN (destrin, actin depolymerizing factor)
- DUSP6 (dual specificity phosphatase 6)
- EGFR (epidermal growth factor receptor)
- EIF2B5 (eukaryotic translation initiation factor 2B subunit epsilon)
- EIF2S1 (eukaryotic translation initiation factor 2 subunit alpha)
- EIF2S2 (eukaryotic translation initiation factor 2 subunit beta)
- EIF4EBP1 (eukaryotic translation initiation factor 4E binding protein 1)
- EZR (ezrin)
- F3 (coagulation factor III, tissue factor)
- FES (FES proto-oncogene, tyrosine kinase)
- FGF2 (fibroblast growth factor 2)
- FGFR1 (fibroblast growth factor receptor 1)
- FLT1 (fms related receptor tyrosine kinase 1)
- FLT4 (fms related receptor tyrosine kinase 4)
- FOXO3 (forkhead box O3)
- FSCN1 (fascin actin-bundling protein 1)
- FXYD1 (FXYD domain containing ion transport regulator 1)
- GOLGA2 (golgin A2)
- GRIN1 (glutamate ionotropic receptor NMDA type subunit 1)
- GRK7 (G protein-coupled receptor kinase 7)
- GSK3A (glycogen synthase kinase 3 alpha)
- GUCY2C (guanylate cyclase 2C)
- H3C1 (H3 clustered histone 1)
- HSPB1 (heat shock protein family B (small) member 1)
- HSPB6 (heat shock protein family B (small) member 6)
- IGF1R (insulin like growth factor 1 receptor)
- IRS1 (insulin receptor substrate 1)
- JUN (Jun proto-oncogene, AP-1 transcription factor subunit)
- KDR (kinase insert domain receptor)
- KIT (KIT proto-oncogene, receptor tyrosine kinase)
- LRP2 (LDL receptor related protein 2)
- MAP2 (microtubule associated protein 2)
- MAP2K1 (mitogen-activated protein kinase kinase 1)
- MAP2K2 (mitogen-activated protein kinase kinase 2)
- MAP2K4 (mitogen-activated protein kinase kinase 4)
- MAP4 (microtubule associated protein 4)
- MAPK1 (mitogen-activated protein kinase 1)
- MAPK14 (mitogen-activated protein kinase 14)
- MAPK3 (mitogen-activated protein kinase 3)
- MAPK8 (mitogen-activated protein kinase 8)
- MAPT (microtubule associated protein tau)
- MARK1 (microtubule affinity regulating kinase 1)
- MARK2 (microtubule affinity regulating kinase 2)
- MYH10 (myosin heavy chain 10)
- MYL9 (myosin light chain 9)
- MYLK (myosin light chain kinase)
- MYO6 (myosin VI)
- NF2 (NF2, moesin-ezrin-radixin like (MERLIN) tumor suppressor)
- NFKBIA (NFKB inhibitor alpha)
- NOS3 (nitric oxide synthase 3)
- NOX4 (NADPH oxidase 4)
- PDGFRA (platelet derived growth factor receptor alpha)
- PDGFRB (platelet derived growth factor receptor beta)
- PDPK1 (3-phosphoinositide dependent protein kinase 1)
- PIK3R1 (phosphoinositide-3-kinase regulatory subunit 1)
- PIP4K2A (phosphatidylinositol-5-phosphate 4-kinase type 2 alpha)
- PKN1 (protein kinase N1)
- PKN2 (protein kinase N2)
- PLCB3 (phospholipase C beta 3)
- PLCG1 (phospholipase C gamma 1)
- PPP1R12A (protein phosphatase 1 regulatory subunit 12A)
- PPP1R14A (protein phosphatase 1 regulatory inhibitor subunit 14A)
- PPP1R14B (protein phosphatase 1 regulatory inhibitor subunit 14B)
- PPP1R1B (protein phosphatase 1 regulatory inhibitor subunit 1B)
- PREX1 (phosphatidylinositol-3,4,5-trisphosphate dependent Rac exchange factor 1)
- PRKAA1 (protein kinase AMP-activated catalytic subunit alpha 1)
- PRKAA2 (protein kinase AMP-activated catalytic subunit alpha 2)
- PRKACA (protein kinase cAMP-activated catalytic subunit alpha)
- PRKCA (protein kinase C alpha)
- PRKCZ (protein kinase C zeta)
- PRKD1 (protein kinase D1)
- PTH1R (parathyroid hormone 1 receptor)
- PTK2 (protein tyrosine kinase 2)
- PTK2B (protein tyrosine kinase 2 beta)
- PXN (paxillin)
- RPS3 (ribosomal protein S3)
- RPS6 (ribosomal protein S6)
- RPS6KB1 (ribosomal protein S6 kinase B1)
- SHC1 (SHC adaptor protein 1)
- SLC14A2 (solute carrier family 14 member 2)
- SLC1A2 (solute carrier family 1 member 2)
- SLC6A3 (solute carrier family 6 member 3)
- SLC9A3 (solute carrier family 9 member A3)
- SMAD2 (SMAD family member 2)
- SMAD3 (SMAD family member 3)
- SMAD4 (SMAD family member 4)
- SPTBN1 (spectrin beta, non-erythrocytic 1)
- SRC (SRC proto-oncogene, non-receptor tyrosine kinase)
- STARD10 (StAR related lipid transfer domain containing 10)
- STATH (statherin)
- TNNI3 (troponin I3, cardiac type)
- TP53 (tumor protein p53)
- TTN (titin)
- VDR (vitamin D receptor)
- VIM (vimentin)
- WEE2 (WEE2 oocyte meiosis inhibiting kinase)
- YWHAQ (tyrosine 3-monooxygenase/tryptophan 5-monooxygenase activation protein theta)
- YWHAZ (tyrosine 3-monooxygenase/tryptophan 5-monooxygenase activation protein zeta)
